iModulon: crp-KO iModulon
Species: Escherichia coli K-12 MG1655
Database: iModulonDB, dataset precise278
Function: Accounts for crp knock-out
Category: Genomic Alterations
Method: independent component analysis of an RNA expression compendium
Expression variance explained: 0.10%

Member genes:
- gcd (b0124): quinoprotein glucose dehydrogenase [Carbohydrate transport and metabolism]
- tsx (b0411): nucleoside-specific channel-forming protein Tsx [Cell wall/membrane/envelope biogenesis]
- ybiJ (b0802): DUF1471 domain-containing protein YbiJ [Function unknown]
- bhsA (b1112): DUF1471 domain-containing multiple stress resistance outer membrane protein BhsA [Cell wall/membrane/envelope biogenesis]
- yneE (b1520): conserved inner membrane protein YneE [Function unknown]
- ydeA (b1528): L-arabinose exporter [Amino acid transport and metabolism]
- yedR (b1963): putative inner membrane protein
- mscS (b2924): small conductance mechanosensitive channel MscS [Cell wall/membrane/envelope biogenesis]
- crp (b3357): DNA-binding transcriptional dual regulator CRP [Transcription]
- tsgA (b3364): putative transporter TsgA [Carbohydrate transport and metabolism]
- pck (b3403): phosphoenolpyruvate carboxykinase (ATP) [Nucleotide transport and metabolism]
- psiE (b4030): putative phosphate starvation-inducible protein [Function unknown]
- yjcB (b4060): uncharacterized protein YjcB [Function unknown]
- proP (b4111): osmolyte:H(+) symporter ProP [Amino acid transport and metabolism]
